Curated Gene Ontology annotations of one organism
Evidence codes: EXP inferred from experiment; IDA direct assay; ISS sequence or structural similarity

carbohydrate metabolic process (biological process, GO:0005975)
- galT (Galactose-1-phosphate uridylyltransferase): involved in, IDA PMID:17720833
- lnpD (UDP-glucose 4-epimerase): involved in, IDA PMID:17720833
- nahK (N-acetylhexosamine 1-kinase): involved in, IDA PMID:17720833

L-alanine conjugated cholate hydrolase activity (molecular function, GO:7770005)
- bsh (Bile salt hydrolase/transferase): enables, IDA PMID:38326609

L-histidine conjugated cholate hydrolase activity (molecular function, GO:7770008)
- bsh: enables, EXP PMID:38326609

L-serine conjugated cholate hydrolase activity (molecular function, GO:7770004)
- bsh: enables, IDA PMID:38326609

UDP-glucose 4-epimerase activity (molecular function, GO:0003978)
- lnpD: enables, IDA PMID:17720833

UDP-glucose:hexose-1-phosphate uridylyltransferase activity (molecular function, GO:0008108)
- galT: enables, IDA PMID:17720833

alpha-L-arabinofuranosidase activity (molecular function, GO:0046556)
- blArafA (Alpha-L-arabinofuranosidase): enables, EXP PMID:30564851

amino acid conjugated cholate hydrolase activity (molecular function, GO:7770003)
- bsh: enables, EXP PMID:38326609

beta-L-arabinofuranosidase activity (molecular function, GO:0102478)
- hypBA1 (Non-reducing end beta-L-arabinofuranosidase): enables, EXP PMID:24385433

chenodeoxycholoyltaurine hydrolase activity (molecular function, GO:0047742)
- bsh: enables, ISS

choloylglycine hydrolase activity (molecular function, GO:0045302)
- bsh: enables, ISS

lacto-N-biosidase activity (molecular function, GO:0047403)
- lnbX (Lacto-N-biosidase): enables, EXP PMID:23843461

phosphotransferase activity, alcohol group as acceptor (molecular function, GO:0016773)
- nahK: enables, IDA PMID:17720833

Organism: Bifidobacterium longum subsp. longum JCM 1217
